microRNA set: regulation of DNA-binding transcription factor activity (GO:0051090)
Species: Mus musculus
Database: miEAA, GO Annotations indirect mature

microRNAs (64):
- mmu-miR-10a-5p
- mmu-miR-10b-5p
- mmu-miR-1192
- mmu-miR-125b-5p
- mmu-miR-126a-3p
- mmu-miR-126a-5p
- mmu-miR-128-3p
- mmu-miR-129-1-3p
- mmu-miR-129-2-3p
- mmu-miR-129-5p
- mmu-miR-132-3p
- mmu-miR-136-5p
- mmu-miR-143-3p
- mmu-miR-149-5p
- mmu-miR-153-3p
- mmu-miR-155-5p
- mmu-miR-15a-5p
- mmu-miR-181a-5p
- mmu-miR-1896
- mmu-miR-1950
- mmu-miR-208a-3p
- mmu-miR-20a-5p
- mmu-miR-214-3p
- mmu-miR-219a-5p
- mmu-miR-223-3p
- mmu-miR-23a-3p
- mmu-miR-24-3p
- mmu-miR-26a-5p
- mmu-miR-290a-5p
- mmu-miR-292a-5p
- mmu-miR-297b-3p
- mmu-miR-301b-3p
- mmu-miR-3064-5p
- mmu-miR-3085-3p
- mmu-miR-3087-3p
- mmu-miR-3110-5p
- mmu-miR-324-3p
- mmu-miR-340-5p
- mmu-miR-342-3p
- mmu-miR-344d-3p
- mmu-miR-344e-3p
- mmu-miR-346-5p
- mmu-miR-34b-5p
- mmu-miR-369-3p
- mmu-miR-374b-5p
- mmu-miR-376b-3p
- mmu-miR-377-3p
- mmu-miR-378a-3p
- mmu-miR-410-3p
- mmu-miR-466a-3p
- mmu-miR-466d-3p
- mmu-miR-466e-3p
- mmu-miR-466n-3p
- mmu-miR-467f
- mmu-miR-467g
- mmu-miR-495-3p
- mmu-miR-499-5p
- mmu-miR-5125
- mmu-miR-615-5p
- mmu-miR-654-3p
- mmu-miR-669m-3p
- mmu-miR-692
- mmu-miR-758-3p
- mmu-miR-9-5p
